# RPLP2

Organism: Homo sapiens
Source: miEAA, miRTarBase mature

microRNAs (4):
hsa-miR-505-5p, hsa-let-7e-5p, hsa-miR-766-3p, hsa-miR-484
